Kinase: NEK1 (NIMA related kinase 1)
Species: Homo sapiens
Database: KEA3, BioGRID 2021 library
Content: binding partners from BioGRID

Interacting proteins (40):
FEZ2, YWHAH, CTNNAL1, CEP290, SIRPA, TP53BP1, CPNE2, ALS2, MFHAS1, VPS26B, TSC2, EXOSC4, PTPRD, CAMK2D, VTN, ZNF350, KIF2B, SKAP1, CEP104, WDR83, INS, NEK5, SPATA7, ARAF, LRRK2,
ATRX, YBX1, RPGRIP1L, ODAD4, LRRK1, CTDSP2, CNOT9, FEZ1, PPP2R5A, KIF3A, KRAS, CFAP410, TEKT4, MRE11, XPO1
